RCC10RGB
Homo sapiens, Harmonizome dataset Sanger Dependency Map Cancer Cell Line Proteomics

cell line derived from Kidney Carcinoma Tumour (Cell Model Passports, SIDM00235)

Link: https://cellmodelpassports.sanger.ac.uk/passports/SIDM00235
Set type: cell line
Association: gene-cell line associations by differential expression of genes across cell lines
Measurement: protein expression by mass spectrometry

Higher abundance (99):
RAB30 DHX38 COL4A2 SIRPA AK4 NEK5 RAI1 KNTC1 DYSF STARD3NL CRYZ ABHD12 WDR33 TMEM123 RPH3A MTOR MED24 NBEAL1 MTFMT TMOD3 TPM1 PVOP2 MED17 ERGIC1 CA3
TRIM27 AK6 WDR77 KIF20B ANKH SPTBN1 OFD1 CTSZ ANLN SYNE1 SPTAN1 DDB2 TMEM201 MYL6 SNF8 UXS1 AKAP12 VARS2 MARK2 MED4 CTNNAL1 MTMR11 CPS1 ALMS1 NT5DC1
OTUD7B TOE1 TGM2 ASB7 APOL2 MYH11 ACSF2 DDB1 FRYL PPME1 FLII PEX16 DMD DHCR24 NMNAT1 UACA IGFBP3 PPP1R10 SLC2A1 IRS2 PIR LRP11 CLASP1 WDR44 SVIL
NDC1 RBM5 ANO6 THYN1 LGALS4 CRYBG1 NOL9 NBAS TPM2 MYH9 ERBB2 FOXK1 FARP1 RELL1 EXOC1 DNM2 UPF3B METTL15 SHROOM3 LOXL4 RABGAP1 TMEM131 EPDR1 RPS27L

Lower abundance (99):
TSC2, RNF2, SNX2, COX4I1, TRMT10C, AHSA1, NDUFS1, GTF2B, GAPVD1, TXNDC15, NDUFS3, RNF20, ATP6V1G1, KPNA1, NPAT, WTAP, NDUFAB1, DERA, MTPAP, SHPK, CISD2, RPS5, LEO1, UBR5, BAG1,
NDUFS7, KPNA7, NDUFAF4, CD74, PARD3B, SLC39A4, MRPL48, PTPN2, NDUFB3, MRPL44, IST1, UBXN7, PABPC1, PTP4A2, NDUFS6, ERO1B, SLMAP, PCYT2, NDUFA2, NEDD1, COX6B1, DCUN1D5, RAP1A, PHRF1, MPHOSPH6,
PPIL3, MRPS14, DHX30, CCDC81, DPH2, NDUFB10, GLRX5, NDUFS2, PTCD1, MRPL3, NAA50, RTCA, NDUFA5, CPT1A, SRP54, CTR9, GSK3B, CWC27, ZNF512, MRPS16, STX8, CNOT2, GRSF1, RPL36, MROH6,
MED1, AURKAIP1, TBC1D9B, MAD2L2, RPS27, WDHD1, GAK, TRRAP, SNRPD2, ABCF2, UBE2D3, EIF4A2, UBAP2L, TAGLN3, C8orf82, POLE3, TWSG1, DHTKD1, STX17, DNAAF5, NOM1, OPLAH, PCSK1, NDUFA6
